Gene list: MP_ABNORMAL_PR_INTERVAL
Species: Mus musculus
Database: MSigDB 2026.2.Mm, Mammalian Phenotype Ontology
Description: anomaly in the length of time between the beginning of atrial depolarization and the beginning of ventricular depolarization, measured by the interval from the beginning of the P wave to the beginning of the QRS complex
Exact source: MP:0003901

Members (68):
Barx1 Cacna1d Cbl Cct8l1 Cldn12 Cldn19 Cyp4b1 Dennd5b Dmpk Dnaaf1 Egfr Elmod1 Elovl5 Emd Eml4 Epha3 Eri2 Eya3 Fbxw18 Fnip1 Gipc3 Gja1 Gja5 Gjd3 Gnl1
Gpalpp1 Gpbp1 Gpr150 Gsk3b Hadhb Hnrnpa1 Ighmbp2 Il2ra Kcnq1 Kel Lamp2 Lemd2 Limd1 Lmna Mir208a Mmp7 Mrgprd Mrpl39 Mtmr6 Mybpc3 Myo6 Nkx2-5 Prkag2 Rab33b Rbm20
Scn5a Sdk1 Slc5a10 Snca Sorbs2 Sox8 Srsf5 Syne1 Synpo2 Tbx3 Tbx5 Thg1l Tmem256 Tspan12 Usp53 Vegfb Xirp2 Zdhhc5
